Gene list: decreased inferior colliculus size
Species: Mus musculus (genes given as human orthologs)
Database: Harmonizome dataset MPO Gene-Phenotype Associations
Description: decreased size of the paired inferior eminence of the mesencephalic tectum (Mammalian Phenotype Ontology, MP_0009038)
Link: http://www.informatics.jax.org/searches/Phat.cgi?id=MP:0009038
Set type: phenotype
Association: gene-phenotype associations from phenotyping studies of knockout mice
Measurement: association by various assays depending on phenotype

Genes (10):
- EN1 (engrailed homeobox 1)
- EN2 (engrailed homeobox 2)
- FGF17 (fibroblast growth factor 17)
- FGFR1 (fibroblast growth factor receptor 1)
- FOXB1 (forkhead box B1)
- KAT6B (lysine acetyltransferase 6B)
- MID1 (midline 1)
- OTX1 (orthodenticle homeobox 1)
- OTX2 (orthodenticle homeobox 2)
- PAX5 (paired box 5)
